# Alcohol-Related Liver Disease

Organism: Homo sapiens
Source: Harmonizome dataset DisGeNET Gene-Disease Associations
Set type: disease
Association: gene-disease associations curated from genetic association studies
Measurement: genetic association by data aggregation from genome-wide association and other genetic association studies

Genes (11):
- ADH1C (alcohol dehydrogenase 1C (class I), gamma polypeptide)
- DNM1L (dynamin 1L)
- FUNDC1 (FUN14 domain containing 1)
- GSTM1 (glutathione S-transferase mu 1)
- HSD17B13 (hydroxysteroid 17-beta dehydrogenase 13)
- IRF3 (interferon regulatory factor 3)
- PNPLA3 (patatin like domain 3, 1-acylglycerol-3-phosphate O-acyltransferase)
- SGPL1 (sphingosine-1-phosphate lyase 1)
- SGPP1 (sphingosine-1-phosphate phosphatase 1)
- SIRT6 (sirtuin 6)
- SPHK1 (sphingosine kinase 1)

Link: https://www.disgenet.org/browser/0/1/0/C0810031
